# MRS2

Organism: Homo sapiens
Source: Enrichr library BioPlex 2017
Set type: proteins that physically interact with the named protein or belong to its complex
Resource: http://bioplex.hms.harvard.edu/

Genes (26):
AURKAIP1 BZW2 CHST8 FEZ1 GSDME HTR2C INTS4P2 IPPK JPH4 KCMF1 LPAR1 LUC7L MINPP1 MRPL35 NGEF NOL9 P2RY12 SLC39A5 SPPL2B SYP TBC1D15 TBC1D9 TSPYL1 VTN ZNF133
ZNF747
